Renal Tubular Acidosis MP:0000525
Mus musculus, Enrichr library MGI Mammalian Phenotype Level 4 2024

Set type: genes associated with a phenotype
Resource: http://www.informatics.jax.org/

Genes (9):
Ca2 Foxi1 Gpr4 Rhcg Slc12a7 Slc26a7 Slc4a4 Slc4a5 Slc9a3
